# replication-born double-strand break repair via sister chromatid exchange

Organism: Drosophila melanogaster
Source: Gene Ontology annotations
Aspect: biological process
Evidence codes: IBA biological aspect of ancestor

The repair of a replication-born double-strand DNA break in which the DNA molecule is repaired using the homologous sequence of the sister chromatid which serves as a template to repair the breaks.

Genes annotated directly (2):
- Nipped-B (Nipped-B): involved in, IBA
- vtd (verthandi): involved in, IBA

Identifier: GO:1990414
Synonyms: replication-born DSB repair by SCE
Parent terms: is a double-strand break repair via homologous recombination
